KLF12 (KLF transcription factor 12)
Homo sapiens, ChEA3 tissue library, muscle

Content: genes co-expressed with the factor in samples of this tissue

Co-expressed genes (300):
INPP4B, LMBRD2, CNOT6L, HCFC2, CPLANE1, APC, MTX3, SACS, RC3H2, CHD9, MYO9A, GPSM2, ICE1, DMXL1, PBRM1, ZNF510, USP9X, ZNF148, ERBIN, DST, TEAD1, MFAP3, ZDHHC17, MAP3K2, ZNF644,
PREPL, ERCC6L2, ZMYM4, USP34, RB1, MED13, KIF5B, ATG2B, NSD1, CEP97, WDFY3, PIK3CA, RTTN, ZBTB41, RBAK, PTAR1, ZDHHC21, ARFGEF1, BRWD1, DOCK9, SLC35F5, NIN, SMAD5, SCAF11, ZNF84,
LATS1, FOXN2, MTMR9, XIAP, NR2C2, SENP6, MFN1, TRIM33, NPHP3, QSER1, RBM26, BIRC6, CEP192, CDC42BPA, ZFYVE16, LRP6, ATRX, ARHGAP12, ZNF292, SECISBP2L, PHIP, TTLL7, CCDC88A, CAMSAP2, MLH3,
PIKFYVE, ARHGEF12, WAPL, OTULIN, DOP1A, CLOCK, SLF2, NCBP1, HIPK3, SETD2, TRIP12, DMTF1, CILK1, ZZZ3, PURB, BCLAF1, ALMS1, ATAD2B, SPG11, DYRK1A, HOOK3, DYRK2, PPP6R3, ANKRD17, RAB11FIP1P1,
NF1, HELZ, ZBED6, SMAD4, RELL1, NUFIP2, UBR1, SGCD, MOB1B, VPS13C, ZC3H11A, FBXO30, NHLRC2, FAM20B, BTBD7, PHC3, RELCH, HIPK1, BDP1, IBTK, TNKS, POLA1, GPATCH2L, ATM, MKLN1,
ZBTB37, TET2, ZNF800, PIK3R4, VCPIP1, MACF1, LTN1, KMT5B, RNF217, DICER1, INTS2, TLK2, EXOC5, CDK13, BLTP1, TOGARAM1, ATF2, LMO7, TBCEL, ZNF81, XRN1, NBEAL1, SPAST, LRBA, RASA1,
MGA, PDS5B, SCAF8, VPS54, DDX6, VPS8, C2CD5, ELK4, CEP350, RANBP2, MTURN, AP1G1, SBNO1, ZNF772, VPS36, ZNF451, CENPC, TASOR2, ICE2, ATP11B, TPP2, ZNF507, ARHGAP5, KDM5A, SP1,
ATF7IP, SETX, DLG1, ZKSCAN8, GTF2A1, TENT2, ZNF606, RICTOR, POLK, ZDBF2, MAP3K7, AFF4, BNIP2, DCAF16, SPAG9, TRMT5, FCHO2, MAN1A2, SEPSECS, CEP112, BRD10, MON2, NBN, ZMYM2, FGD4,
LCOR, PHF3, HEATR5B, ARID2, ZEB1, CEP85L, SMC6, TASOR, MIB1, MORC3, DLG2, NCOA1, GSK3B, SUDS3, TCF4, MED13L, MPHOSPH9, RAPGEF6, SRPK2, VPS13A, SKIC3, AGPAT5, ZFX, STAG1, ZNF236,
RAB11FIP2, CHML, RBM12B, PGGT1B, CDC73, ZNF614, MSI2, DENND4C, CASD1, RALGAPA1, TRAPPC11, PDZD8, ZNF417, ZNF573, ZNF782, ANGEL2, DR1, AKAP9, CRYBG3, ZNF559, RLIM, PRUNE2, UBR5, ZNF594, AQR,
PCNX4, ZBTB20, OGT, IKZF2, ZNF780B, USP47, N4BP2L2, TAS2R30, ZNF555, CARF, FANCM, CACUL1, ROCK2, SNX13, BRAF, MEGF10, MSH3, FTH1P24, NPAT, ZNF623, PTPRQ, SIM1, ZNF776, LNPEP, PJA2,
VEZT, ZNF655, RIF1, UBN2, ZNF638, PPP1R9A, PHACTR2, FNIP1, PHF20L1, AHCTF1, CHD6, PTPN11, NCOA2, MARCHF1, MTMR12, CEP295, TRPM7, ZNF189, ZNF721, KANSL1L, HDAC9, CCNT1, NAA25, ZNF484, IREB2
